ZNF726 (zinc finger protein 726)
Homo sapiens, ChEA3 tissue library, brain

Content: genes co-expressed with the factor in samples of this tissue

Co-expressed genes (300):
CTB-47B8.4, CTD-2144E22.11, RP11-1315F8.2, AC093787.1, PLAG1, MTHFD2P6, POLD3, RP11-344N17.12, XRCC2, KCNS3, CTD-2089O24.2, TM9SF2, GLDC, MDM4, RP11-316M21.9, TAAR5, PNPT1P2, MRGPRX3, BUB1B-PAK6, CASP2, LHFPL6, NDUFAF7, ADNP, MTRES1, TAS2R15P,
GLYATL3, HNRNPH1P1, RFC5, RP11-586K12.13, UTP6, RP11-326A13.3, TBX21, TACC3, SPIB, GPR27, ZNF557, RP11-85D18.1, RNASE10, DCX, CNKSR3, DMAC2L, RP11-555H23.1, IZUMO1, MIMS2, ZNF738, DRC11L, HACD3, ZNF99, THRAP3, ZNF578,
HILPDA, RP4-682C21.2, RP11-397E7.4, CRX, TEPSIN, SPN, SLC17A3, CASP14, TMEM236, SH2D3A, RP3-422G23.4, TCF23, LA16C-306E5.1, METTL16, ZNF701, CD37, PI4K2B, FANCD2, HCAR1, CHD7, C5AR2, TNFRSF9, NANOG, FBXO48, ORC6,
PPIAP3, PAICS, ALDH16A1, GGT6, CTC-281F24.3, SCIN, AMD1P4, SLC25A45, MTHFD2P1, RP11-307A17.2, ZNF431, CTC-559E9.6, LSM5, SMN1, TRIM73, CTC-512J12.7, MIXL1, MFAP2, SACK1F, IKZF3, CFAP107, HSPE1, RP11-299A16.1, WDHD1, OLA1P3,
TRIM72, OTUD6A, SLC6A14, TRA2A, AC012354.8, SGSH, ZNF835, ZNF556, NLRP12, C16orf54, RP11-382B18.3, RP3-509I19.1, TSPAN10, RP11-58A11.2, PDK1, FAM110D, KRTCAP2, CA5A, KCNA7, GCNT3, BMS1, PDE6A, NHSL1, CYP1A2, FGD2,
HMGB2, DSG3, CENPK, GBP6, EXOSC8, PKD1L2, CHEK2, HELLS, RP11-15D14.2, RP5-1000K24.2, COQ5, XRCC4, KSR1P1, RBMY2AP, RBMY2CP, RBMY2DP, PTGIR, GS1-466O4.2, RP11-313I2.6, RP11-118E9.1, RP1-43O17.2, CDY2B, IGLV3-26, IGLJ5, IGLVI-20,
CTD-2526L21.2, AC003958.6, RPL37P21, RP11-429G17.2, TSPY25P, IGHV3-54, RP11-485B17.12, RP11-373F14.2, IGLV3-7, IGHVIII-76-1, RP1-81D8.6, PNPLA4P1, IGHVIII-5-2, RP11-373F14.1, KRTAP9-10P, RP11-417P24.1, DNAJC19P3, IGHV1-14, IGKV2-4, GU182357.5, RP11-163I18.2, IGKV3-25, RP5-1021I20.7, IGLJ4, CTD-2351A8.1,
IGHVII-65-1, RP11-73B2.3, GS1-466O4.5, RP11-147B8.3, CH17-60O17.6, IGHVII-53-1, CDY8P, LL22NC03-102D1.16, TSPY16P, IGKV3-31, AC078974.2, RP11-432M8.4, ZYXP1, RP11-395E19.5, CTD-3216D2.4, TSPY21P, RP11-1437A8.2, KRT18P53, RP11-564H18.1, IGLV3-30, IGKV1D-32, IGHD2OR15-2A, IGHD2OR15-2B, IGHJ1P, AC005042.1,
AC006499.9, AC008622.1, AC010518.2, AC011380.1, AC012363.1, AC016734.1, AC022210.1, AC026449.1, AC055866.1, AC063956.1, AC063956.2, AC069499.1, AC073130.2, AC098784.1, AC104581.1, AC105009.1, AL135842.1, AL138751.1, AL158839.1, AL162426.1, AL356135.1, AP001888.1, CH17-184J24.5, CR759815.1, CR847794.1,
CT476828.15, CT476828.7, CT476828.8, GU182339.12, GU182339.6, GU182343.5, GU182347.12, GU182352.6, GU182354.3, GU182354.5, GU182358.3, IGHD1-1, IGHD1-14, IGHD1-20, IGHD1-26, IGHD1-7, IGHD1OR15-1A, IGHD1OR15-1B, IGHD2-15, IGHD2-2, IGHD2-21, IGHD2-8, IGHD3-16, IGHD3-22, IGHD3-3,
IGHD3-9, IGHD4-11, IGHD4-17, IGHD4-23, IGHD4-4, IGHD4OR15-4A, IGHD4OR15-4B, IGHD5-12, IGHD5-18, IGHD5-24, IGHD5-5, IGHD5OR15-5A, IGHD5OR15-5B, IGHD6-13, IGHD6-19, IGHD6-25, IGHD6-6, IGHD7-27, IGHVIII-22-2, MICG, NMTRS-TGA3-1, RP1-66C13.2, RP11-145M9.2, RP11-157B13.10, RP11-324E6.8,
RP11-467N20.8, RP4-655C5.7, RP6-166C19.18, RP6-166C19.23, TEX28P1, TEX28P2, TRBD1, TRDD1, TRDD2, TRDD3, USP9YP24, VN1R105P, WI2-1043J20.1, XXBAC-BCX105G6.11, ZNF736P12Y, ELOCP12, ELOCP6, GU182353.5, GU182355.5, REXO1L9P, GU182360.3, RP11-651H2.1, AL049872.1, RP1-197O17.3, RPS28P8
